phospholipid dephosphorylation (GO:0046839)
Drosophila melanogaster, FlyEnrichr library GO Biological Process 2018

Set type: genes annotated to a Gene Ontology biological process

Genes (19):
CG11425, CG11426, CG11437, CG11438, CG12746, CG14411, CG5026, CG6707, CG6805, CG9784, INPP5E, laza, Ocrl, Pten, Sac1, sp3, Synj, wun, wun2
